GATA1
Homo sapiens, Harmonizome dataset JASPAR Predicted Transcription Factor Targets

GATA binding protein 1 (globin transcription factor 1). This gene encodes a protein which belongs to the GATA family of transcription factors. The protein plays an important role in erythroid development by regulating the switch of fetal hemoglobin to adult hemoglobin. Mutations in this gene have been associated with X-linked dyserythropoietic anemia and thrombocytopenia. [provided by RefSeq, Jul 2008] (NCBI Entrez Gene Database, 2623)

Link: http://www.ncbi.nlm.nih.gov/gene/2623
Set type: transcription factor
Association: target gene-transcription factor associations predicted using known transcription factor binding site motifs
Measurement: association by computational motif search

Genes (120):
- DCBLD1 (discoidin, CUB and LCCL domain containing 1)
- CTSD (cathepsin D)
- PLA2G6 (phospholipase A2 group VI)
- OR51G1 (olfactory receptor family 51 subfamily G member 1)
- DNAJC10 (DnaJ heat shock protein family (Hsp40) member C10)
- XPA (XPA, DNA damage recognition and repair factor)
- RRP1B (ribosomal RNA processing 1B)
- REXO4 (RNA exonuclease 4)
- PRSS35 (serine protease 35)
- PDGFB (platelet derived growth factor subunit B)
- FGF5 (fibroblast growth factor 5)
- SLC66A2 (solute carrier family 66 member 2)
- PGAP3 (post-GPI attachment to proteins phospholipase 3)
- CYP4F12 (cytochrome P450 family 4 subfamily F member 12)
- OR6K2 (olfactory receptor family 6 subfamily K member 2)
- RHBDL2 (rhomboid like 2)
- RPRD2 (regulation of nuclear pre-mRNA domain containing 2)
- SMTNL1 (smoothelin like 1)
- GABRG2 (gamma-aminobutyric acid type A receptor subunit gamma2)
- GGN (gametogenetin)
- EPHB1 (EPH receptor B1)
- CBLC (Cbl proto-oncogene C)
- SHANK3 (SH3 and multiple ankyrin repeat domains 3)
- SLTM (SAFB like transcription modulator)
- OSBP2 (oxysterol binding protein 2)
- CCL28 (C-C motif chemokine ligand 28)
- STK33 (serine/threonine kinase 33)
- SLC22A20P (solute carrier family 22 member 20, pseudogene)
- STARD4 (StAR related lipid transfer domain containing 4)
- KCNH5 (potassium voltage-gated channel subfamily H member 5)
- FHL1 (four and a half LIM domains 1)
- LOC100652824
- ALX4 (ALX homeobox 4)
- FUBP1 (far upstream element binding protein 1)
- MTARC1 (mitochondrial amidoxime reducing component 1)
- ARNT2 (aryl hydrocarbon receptor nuclear translocator 2)
- LYRM4 (LYR motif containing 4)
- CHD1L (chromodomain helicase DNA binding protein 1 like)
- SFI1 (SFI1 centrin binding protein)
- UBD (ubiquitin like modifier D)
- ZNF518A (zinc finger protein 518A)
- KRT75 (keratin 75)
- GEMIN8 (gem nuclear organelle associated protein 8)
- ZSCAN2 (zinc finger and SCAN domain containing 2)
- TMEM186 (transmembrane protein 186)
- XIAP (X-linked inhibitor of apoptosis)
- SEC61B (SEC61 translocon subunit beta)
- PLPP4 (phospholipid phosphatase 4)
- RAB7A (RAB7A, member RAS oncogene family)
- OVOL1 (ovo like transcriptional repressor 1)
- MTHFD1 (methylenetetrahydrofolate dehydrogenase, cyclohydrolase and formyltetrahydrofolate synthetase 1)
- BMS1 (BMS1 ribosome biogenesis factor)
- PRG3 (proteoglycan 3, pro eosinophil major basic protein 2)
- ERFE (erythroferrone)
- EIF2B4 (eukaryotic translation initiation factor 2B subunit delta)
- GUCA2B (guanylate cyclase activator 2B)
- CREBZF (CREB/ATF bZIP transcription factor)
- PKIA (cAMP-dependent protein kinase inhibitor alpha)
- ALDH2 (aldehyde dehydrogenase 2 family member)
- TMEM161A (transmembrane protein 161A)
- ATP6V0A2 (ATPase H+ transporting V0 subunit a2)
- VAMP7 (vesicle associated membrane protein 7)
- SMO (smoothened, frizzled class receptor)
- MTIF2 (mitochondrial translational initiation factor 2)
- SERPINA5 (serpin family A member 5)
- ARPP21 (cAMP regulated phosphoprotein 21)
- CLNS1A (chloride nucleotide-sensitive channel 1A)
- BOLL (boule RNA binding protein)
- ERCC6L (ERCC excision repair 6 like DNA helicase)
- SLC3A1 (solute carrier family 3 member 1)
- CDC34 (cell division cycle 34, ubiquitin conjugating enzyme)
- HSPBP1 (HSPA (Hsp70) binding protein 1)
- YY2 (YY2 transcription factor)
- SYTL3 (synaptotagmin like 3)
- RFPL4A (ret finger protein like 4A)
- TCEA2 (transcription elongation factor A2)
- ABCA8 (ATP binding cassette subfamily A member 8)
- WDR26 (WD repeat domain 26)
- MGLL (monoglyceride lipase)
- KMT5A (lysine methyltransferase 5A)
- MYO5C (myosin VC)
- MED8 (mediator complex subunit 8)
- KCNJ10 (potassium inwardly rectifying channel subfamily J member 10)
- LARGE1 (LARGE xylosyl- and glucuronyltransferase 1)
- MTHFD1L (methylenetetrahydrofolate dehydrogenase (NADP+ dependent) 1 like)
- OR51B2 (olfactory receptor family 51 subfamily B member 2)
- OMD (osteomodulin)
- EYA3 (EYA transcriptional coactivator and phosphatase 3)
- GRK5 (G protein-coupled receptor kinase 5)
- SLC28A2 (solute carrier family 28 member 2)
- TMEM164 (transmembrane protein 164)
- FAM135B (family with sequence similarity 135 member B)
- OR2T4 (olfactory receptor family 2 subfamily T member 4)
- PRMT8 (protein arginine methyltransferase 8)
- TMEM176B (transmembrane protein 176B)
- CTDP1 (CTD phosphatase 1)
- CCDC85A (coiled-coil domain containing 85A)
- PAICS (phosphoribosylaminoimidazole carboxylase and phosphoribosylaminoimidazolesuccinocarboxamide synthase)
- DHX8 (DEAH-box helicase 8)
- CLU (clusterin)
- HTT (huntingtin)
- ARHGEF25 (Rho guanine nucleotide exchange factor 25)
- TIMM10B (translocase of inner mitochondrial membrane 10B)
- KLK6 (kallikrein related peptidase 6)
- MPHOSPH8 (M-phase phosphoprotein 8)
- DPP6 (dipeptidyl peptidase like 6)
- GM2A (ganglioside GM2 activator)
- FGFBP3 (fibroblast growth factor binding protein 3)
- SPTLC1 (serine palmitoyltransferase long chain base subunit 1)
- NTM (neurotrimin)
- LURAP1 (leucine rich adaptor protein 1)
- MIR208B (microRNA 208b)
- GMEB1 (glucocorticoid modulatory element binding protein 1)
- CRLF2 (cytokine receptor like factor 2)
- OR4N5 (olfactory receptor family 4 subfamily N member 5)
- CCDC198 (coiled-coil domain containing 198)
- H2BC9 (H2B clustered histone 9)
- HLA-A (major histocompatibility complex, class I, A)
- SLC47A2 (solute carrier family 47 member 2)
- FCF1 (FCF1 rRNA-processing protein)
